# (2E,6E)-farnesyl diphosphate synthase activity

Organism: Danio rerio
Source: Gene Ontology annotations
Aspect: molecular function
Evidence codes: IEA electronic annotation

Catalysis of the reaction: (2E)-geranyl diphosphate + isopentenyl diphosphate = (2E,6E)-farnesyl diphosphate + diphosphate.

Genes annotated directly (1):
- ggps1 (geranylgeranyl diphosphate synthase 1): enables, IEA

Identifier: GO:0004337
Synonyms: farnesyl diphosphate synthase activity; farnesyl pyrophosphate synthetase activity; farnesyl-diphosphate synthase activity; geranyltranstransferase activity
Parent terms: is a prenyl diphosphate synthase activity
